SLN
Homo sapiens, Harmonizome dataset Pathway Commons Protein-Protein Interactions

sarcolipin. Sarcoplasmic reticulum Ca(2+)-ATPases are transmembrane proteins that catalyze the ATP-dependent transport of Ca(2+) from the cytosol into the lumen of the sarcoplasmic reticulum in muscle cells. This gene encodes a small proteolipid that regulates several sarcoplasmic reticulum Ca(2+)-ATPases. The transmembrane protein interacts with Ca(2+)-ATPases and reduces the accumulation of Ca(2+) in the sarcoplasmic reticulum without affecting the rate of ATP hydrolysis. [provided by RefSeq, Jul 2008] (NCBI Entrez Gene Database, 6588)

Link: http://www.ncbi.nlm.nih.gov/gene/6588
Set type: interacting protein
Association: protein-protein associations from low-throughput or high-throughput protein-protein interaction data
Measurement: association by data aggregation

Genes (4):
- ATP2A1 (ATPase sarcoplasmic/endoplasmic reticulum Ca2+ transporting 1)
- ATP2A2 (ATPase sarcoplasmic/endoplasmic reticulum Ca2+ transporting 2)
- CAMK2A (calcium/calmodulin dependent protein kinase II alpha)
- PLN (phospholamban)
